Gene set: Tracheoesophageal fistula
Species: Homo sapiens
Database: Enrichr library Rare Diseases GeneRIF ARCHS4 Predictions
Set type: genes associated with a disease
Resource: https://www.ncbi.nlm.nih.gov/gene/about-generif

Genes (200):
ACVR2B, ADAMTSL3, ADGRL2, AGO3, ALDH7A1, ALG14, ARHGAP28, ARHGEF26, ARL10, ASB3, ASTN2, ATP9B, ATXN3, BLOC1S6, BMPR1A, BMPR1B, BOC, BTBD7P1, C4orf36, CA5A, CACHD1, CACNA1A, CBX5, CCDC122, CCDC14,
CCDC150, CDH2, CDON, CECR2, CEP43, CFAP69, CHD7, COL4A5, COL4A6, CRB1, CSRP2, DENND2A, DMWD, DNAL1, DNMT3A, DPY19L3, EML1, EMX2, ENAH, FAM124A, FAM221A, FAM227A, FAM228B, FAM241A, FANCD2,
FGFR1, FIGN, FOXG1, FRK, FSIP2, FZD2, FZD3, FZD7, GJC1, GLI2, GLI3, GNRHR2, GPALPP1, GRAMD4P3, GSTO2, GULP1, HINFP, HMGA2, HMGN1P14, HNRNPA1P40, HNRNPA1P54, HOOK3, HTATSF1P1, HTN1, HUNK,
IBA57, IFT81, IGDCC3, IL17RD, INTU, JAM3, KIAA1328, KLHL23, LRP6, LRRN1, MCF2L2, MDK, MEX3A, MID1, MIPOL1, MIR1915HG, MIXL1, MMS22L, MORC4, MPDZ, MTHFD2P1, MYH10, NAALADL2, NEDD4, NOPCHAP1,
NOVA2, NTNG1, NXN, ODF2L, ORC4, OTX2, PCDH18, PCDHA4, PCDHB1, PDZD7, PGBD4, PGM5P2, PHIP, PLAG1, PLEKHA5, PLEKHG4B, POU2F1, POU3F3, PREX2, RASEF, RCOR2, RILPL1, RNFT2, RP11-10O17.1, RP11-111M22.2,
RP11-24B13.2, RP11-358L22.2, RP11-484L7.1, RP11-628J14.1, RP11-93O17.2, RPAP2, RPS6KA5, SAG, SALL1, SALL2, SALL3, SALL4, SCLY, SCRG1, SCUBE1, SDK2, SEMA6A, SFRP1, SHISA9, SHOX, SHROOM3, SIX3, SKIDA1, SLC35E3, SLC60A2P1,
SLIT2, SMAD2, SMO, SOX1, SPATA17, SRGAP1, SRGAP3, STARD9, SUZ12P1, TCF7L1, TEAD2, TENM4, TET1, TFAP4, TMEM212, TMEM98, TRIM72, TSPAN6, TTC7B, USP8, VANGL2, WDPCP, WFDC1, WNT3, WTIP,
XPNPEP3, XRCC2, ZBTB20, ZBTB8A, ZBTB8B, ZC3H11D, ZIC5, ZNF121, ZNF26, ZNF320, ZNF347, ZNF397, ZNF423, ZNF431, ZNF445, ZNF462, ZNF519, ZNF532, ZNF618, ZNF688, ZNF70, ZNF793, ZNF8, ZNF850, ZNF891
